Organism: Rattus norvegicus
Source: miEAA, GO Annotations indirect mature

microRNAs (17):
rno-let-7d-5p, rno-miR-1-3p, rno-miR-10b-5p, rno-miR-124-3p, rno-miR-134-5p, rno-miR-17-5p, rno-miR-181a-5p, rno-miR-181d-3p, rno-miR-190a-5p, rno-miR-206-3p, rno-miR-27b-3p, rno-miR-290, rno-miR-34a-3p, rno-miR-350, rno-miR-376b-5p, rno-miR-92a-3p, rno-miR-93-5p

microRNA set: perikaryon (GO:0043204)
